Organism: Mus musculus
Source: Enrichr library CellMarker 2024
Set type: marker genes of a cell type
Resource: http://bio-bigdata.hrbmu.edu.cn/CellMarker/

Genes (90):
Thbs2 Ptgis Palld Nid2 Col5a2 C3 Crabp1 Ccdc80 Igfbp5 Col6a3 Col6a1 Acta2 Igfbp6 Ccn2 Cldn11 Fabp5 Amotl2 Tmem119 Olfml3 Scara3 Antxr1 Cel Dpp4 Eln Ltbp2
Adamts2 Pdgfrb Lox Prrx1 Serpinf1 Islr Fhl2 Prelp Tagln Dcn Adam33 Mxra8 Igf2 Thy1 Crispld2 Aox1 Dpt Gfpt2 Fbln5 Mfap5 Il1r2 Mmp2 Twist2 Cpe Plac9
Spock1 Tpm2 Vasn Fbln1 Fgf7 Pcsk5 Fbn1 Svep1 Pcolce Col1a1 Papss2 Podn Pglyrp1 Col6a2 Rcan3 Cybrd1 Olfml2b Sulf1 Cyp1b1 Col3a1 Pdgfra Cd248 Cxcl12 Runx1 Rarres2
Cxcl14 En1 Msc Lum Pdgfrl Ace Col14a1 Col1a2 Ckap4 Mgst1 Mfap4 Cntn1 Cpxm1 Lpar1 Tpst1

Gene set: Fibroblast Skin Mouse
